suckling behavior
Homo sapiens, Gene Ontology annotations

Specific behavior of a newborn or infant mammal that results in the derivation of nourishment from the breast.

Identifier: GO:0001967
Synonyms: nursing behavior
Parent terms: is a feeding behavior
Aspect: biological process
Evidence codes: ISS sequence or structural similarity

Genes annotated directly (2):
- PEX13 (peroxisomal biogenesis factor 13): involved in, ISS
- UBR3 (ubiquitin protein ligase E3 component n-recognin 3): involved in, ISS
